# muscle pioneer somite 5

Organism: Danio rerio
Source: Alliance of Genome Resources curated wild-type expression
Aspect: zebrafish anatomy

Muscle pioneer cell part of somite 5.

Genes expressed here (1):
- plce1 (phospholipase C, epsilon 1): (Pharyngula:Prim-5, RNA in situ) PMID:19332147

Identifier: ZFA:0001010
Synonyms: muscle pioneers somite 5
Parent terms: is a muscle pioneer; part of somite 5
